# cholecystokinin receptor activity

Organism: Gallus gallus
Source: Gene Ontology annotations
Aspect: molecular function
Evidence codes: IEA electronic annotation

Combining with cholecystokinin and transmitting the signal across the membrane by activating an associated G-protein to initiate a change in cell activity. Cholecystokinin can act as a neuropeptide or as a gastrointestinal hormone.

Genes annotated directly (2):
- CCKBR (cholecystokinin B receptor): enables, IEA
- CCKAR (cholecystokinin A receptor): enables, IEA

Identifier: GO:0004951
Synonyms: CCK receptor activity
Parent terms: is a G protein-coupled peptide receptor activity
